GO term: regulation of glycoprotein biosynthetic process
Species: Xenopus tropicalis
Database: Gene Ontology annotations
Description: Any process that modulates the rate, frequency, or extent of the chemical reactions and pathways resulting in the formation of a glycoprotein, a protein that contains covalently bound glycose (i.e. monosaccharide) residues; the glycose occurs most commonly as oligosaccharide or fairly small polysaccharide but occasionally as monosaccharide.
Identifier: GO:0010559
Parent terms: is a regulation of macromolecule biosynthetic process; is a regulation of glycoprotein metabolic process
Regulates: regulates glycoprotein biosynthetic process
Child terms with annotated genes: positive regulation of glycoprotein biosynthetic process (1); negative regulation of glycoprotein biosynthetic process (1); regulation of amyloid precursor protein biosynthetic process (4); regulation of protein O-linked glycosylation (1)
Aspect: biological process
Evidence codes: IBA biological aspect of ancestor; ISS sequence or structural similarity

Genes annotated directly (1):
- ccdc134 (coiled-coil domain containing 134): acts upstream of or within, ISS | involved in, IBA

Further genes annotated to more specific terms (5):
- pxylp1 (2-phosphoxylose phosphatase 1)
- necab2 (N-terminal EF-hand calcium binding protein 2)
- itm2b (integral membrane protein 2B)
- necab3 (N-terminal EF-hand calcium binding protein 3)
- necab1 (N-terminal EF-hand calcium binding protein 1)
